microRNA set: cytoplasmic side of mitochondrial outer membrane (GO:0032473)
Species: Homo sapiens
Database: miEAA, GO Annotations indirect mature

microRNAs (24):
- hsa-miR-100-5p
- hsa-miR-124-5p
- hsa-miR-129-5p
- hsa-miR-199a-5p
- hsa-miR-205-5p
- hsa-miR-216a-5p
- hsa-miR-216b-5p
- hsa-miR-221-3p
- hsa-miR-30a-3p
- hsa-miR-30a-5p
- hsa-miR-30b-3p
- hsa-miR-30b-5p
- hsa-miR-30c-5p
- hsa-miR-30d-5p
- hsa-miR-30e-5p
- hsa-miR-335-5p
- hsa-miR-34a-5p
- hsa-miR-376b-3p
- hsa-miR-4272
- hsa-miR-548e-5p
- hsa-miR-582-3p
- hsa-miR-582-5p
- hsa-miR-9-5p
- hsa-miR-935
